microvillus membrane
Macaca mulatta, Gene Ontology annotations

The portion of the plasma membrane surrounding a microvillus.

Identifier: GO:0031528
Parent terms: is a cell projection membrane; part of microvillus
Aspect: cellular component
Evidence codes: IBA biological aspect of ancestor; IEA electronic annotation

Genes annotated directly (2):
- PODXL (podocalyxin like): is active in, IBA
- CUBN (cubilin): is active in, IEA

Genes annotated directly: located in, IEA (14):
- CDHR2 (cadherin related family member 2)
- CDHR5 (cadherin related family member 5)
- CTNNB1 (catenin beta 1)
- ITGAV (integrin subunit alpha V)
- ITGB3 (integrin subunit beta 3)
- PDPN (podoplanin)
- PROM1 (prominin 1)
- PROM2 (prominin 2)
- PTPRH (protein tyrosine phosphatase receptor type H)
- SLC38A4 (solute carrier family 38 member 4)
- SLC6A6 (solute carrier family 6 member 6)
- SLC7A11 (solute carrier family 7 member 11)
- SLC7A5 (solute carrier family 7 member 5)
- SLC7A8 (solute carrier family 7 member 8)
